# SMN-Sm protein complex

Organism: Mus musculus
Source: Gene Ontology annotations
Aspect: cellular component
Evidence codes: IBA biological aspect of ancestor; IEA electronic annotation; ISO sequence orthology; ISS sequence or structural similarity

A protein complex formed by the association of several methylated Sm proteins with the SMN complex; the latter contains the survival motor neuron (SMN) protein and at least eight additional integral components, including the Gemin2-8 and unrip proteins; additional proteins, including galectin-1 and galectin-3, are also found in the SMN-SM complex. The SMN-Sm complex is involved in spliceosomal snRNP assembly in the cytoplasm.

Genes annotated directly (5):
- Gemin4 (gem nuclear organelle associated protein 4): part of, ISO
- Gemin7 (gem nuclear organelle associated protein 7): part of, IEA; ISS; ISO
- Snrpd1 (small nuclear ribonucleoprotein D1): part of, ISS; IBA; ISO
- Snrpd3 (small nuclear ribonucleoprotein D3): part of, ISS; IBA; IEA; ISO
- Snrpg (small nuclear ribonucleoprotein polypeptide G): part of, ISS; IBA; ISO

Genes annotated directly: part of, ISS; ISO (4):
Gemin5, Smn1, Snrpe, Snrpf

Genes annotated directly: part of, ISS; IEA; ISO (7):
Strap, Ddx20, Gemin2, Snrpb, Gemin8, Gemin6, Snrpd2

Further genes annotated to more specific terms (1):
- Fmr1 (fragile X messenger ribonucleoprotein 1)

Identifier: GO:0034719
Parent terms: is a Sm-like protein family complex; part of cytoplasm
Child terms with annotated genes: SMN complex (10)
